Organism: Caenorhabditis elegans
Source: Alliance of Genome Resources disease annotations
Evidence codes: IEA electronic annotation

Associated genes (1):
- nhr-209 (Nuclear hormone receptor family member nhr-209): implicated via orthology, IEA based on THRB (Hsa)

Disease: thyroid hormone resistance syndrome
An inherited autosomal recessive trait, characterized by peripheral resistance to THYROID HORMONES and the resulting elevation in serum levels of THYROXINE and TRIIODOTHYRONINE. This syndrome is caused by mutations of gene THRB encoding the THYROID HORMONE RECEPTORS BETA in target cells. HYPOTHYROIDISM in these patients is partly overcome by the increased thyroid hormone levels.
Identifier: DOID:11633
Synonyms: generalized resistance to thyroid hormone; generalized thyroid hormone resistance; GRTH; GTHR; Refetoff DeWind DeGroot syndrome; Refetoff syndrome
Parent terms: is a hypothyroidism; is a syndrome; is a hyperthyroxinemia
